h-89
Homo sapiens, DSigDB

Evidence: ChEMBL activity

Targets (2):
- ALDH1A1 (aldehyde dehydrogenase 1 family member A1): Potency 22387.2 nM
- EHMT2 (euchromatic histone lysine methyltransferase 2): Potency 15848.9 nM
